# threonyl-tRNA aminoacylation

Organism: Saccharomyces cerevisiae S288C
Source: Gene Ontology annotations
Aspect: biological process
Evidence codes: IBA biological aspect of ancestor; IDA direct assay; IEA electronic annotation

The process of coupling threonine to threonyl-tRNA, catalyzed by threonyl-tRNA synthetase. The threonyl-tRNA synthetase is a class-II synthetase. The activated amino acid is transferred to the 3'-OH group of a threonine-accetping tRNA.

Genes annotated directly (2):
- MST1 (threonine--tRNA ligase MST1): involved in, IEA
- THS1 (threonine--tRNA ligase THS1): involved in, IDA PMID:8143729; IEA; IBA

Identifier: GO:0006435
Parent terms: is a tRNA aminoacylation for protein translation
Child terms with annotated genes: mitochondrial threonyl-tRNA aminoacylation (1)
